Kinase: PTK2B (protein tyrosine kinase 2 beta)
Species: Homo sapiens
Database: KEA3, Cheng.KSIN library
Content: kinase-substrate interactions compiled by Cheng and colleagues

Substrates (66):
UBTD2, S100A11, FGR, LYPLAL1, RPA2, FHL2, GAPDH, SUMO4, KCNIP1, XIAP, UBB, CHGB, SRXN1, MAGED1, PRKAR1A, PTK2, CTTN, RBM12, CHMP3, BCL3, RUVBL1, STUB1, PPP5C, KCNIP2, ETS1,
TRIP10, ARHGDIB, MAPK12, HLCS, ANXA2, NPHP1, ASAP3, RAB5B, SOD1, YWHAH, GDI2, TMSB4XP8, DOK1, AKT3, TXN, SNCA, ASAP2, NUDT3, CSDE1, ARAP1, HSPA2, MAP3K5, HCLS1, CRK, TGFB1I1,
RUVBL2, NOS3, MTCP1, KCNIP4, ZYX, EIF2S1, KHDRBS2, HNRNPK, PKM, ERCC6L, MTA1, VHL, ESR1, RAB14, CBL, EZR
